Organism: Mus musculus
Source: MSigDB 2026.2.Mm, Mammalian Phenotype Ontology

Members (98):
Atp6v1h, Chad, Slc10a7, Fam20c, Rab33b, Mir185, Lgals3, Naca, Tnfsf11, Rassf2, Tmem64, Casp3, Clcn7, Npffr2, Trpv5, Tnfrsf11a, Abhd5, Nos3, Clec2d, Spp1, Terc, Alpl, Nppc, Il10, Scube2,
Cav1, Cthrc1, Agtr2, Wwox, Xylt1, Nos1, Pgr, Wdr4, Il6st, Mgp, Pdk4, Cldn18, Tmem263, Thrb, Mecom, P3h1, Chsy1, Itln1, Nfix, Irs1, Creb3l1, Thra, Id1, Cnot3, Pcdh7,
Gas5, Plcg2, Notch2, Ebf1, Ccr2, Ccn2, Htra1, Lrrk1, Suco, Ibsp, Dpp3, Cd47, Idh2, Cebpb, Ano5, Akr1a1, Runx3, Fgfr3, Sost, Nlrp3, Hgs, Lrp4, Csf1, Ppib, Tmem178,
Ighm, Hivep3, Mir338, Ager, Ccdc154, Npy2r, Inpp4b, Cisd2, Sh3bp2, Col1a1, Runx2, Inpp5d, Selenow, Zfp467, Hfe, Sbno2, Ifngr1, Clec11a, Socs2, Prkaca, Il20ra, Snx10, Itgb3

Set: MP_ABNORMAL_TRABECULAR_BONE_THICKNESS
anomaly in the width of bone that has a lattice-like or spongy structure
Exact source: MP:0009345
